microRNA set: Highly expressed in Endothelial cell brain microvascular
Species: Rattus norvegicus
Database: miEAA, Cellular miRNAome Highly expressed mature

microRNAs (9):
rno-miR-126a-3p rno-miR-30a-5p rno-miR-10a-5p rno-let-7i-5p rno-miR-100-5p rno-miR-151-3p rno-miR-21-5p rno-let-7f-5p rno-miR-10b-5p
